Disease: frontotemporal dementia and/or amyotrophic lateral sclerosis 8
Species: Homo sapiens
Database: GenCC gene-disease validity submissions
Identifier: MONDO:0030872

Genes (1):
- CYLD (CYLD lysine 63 deubiquitinase): limited (autosomal dominant, ClinGen) PMID:32185393 PMID:34868212; strong (autosomal dominant, Labcorp Genetics (formerly Invitae)) PMID:23338750 PMID:32185393
